GO term: photoreceptor inner segment membrane
Species: Gallus gallus
Database: Gene Ontology annotations
Description: The membrane surrounding the inner segment of a vertebrate photoreceptor. The photoreceptor inner segment contains mitochondria, ribosomes and membranes where opsin molecules are assembled and passed to be part of the outer segment discs.
Identifier: GO:0060342
Parent terms: is a plasma membrane region; part of photoreceptor inner segment
Aspect: cellular component
Evidence codes: IDA direct assay; IEA electronic annotation

Genes annotated directly (2):
- OPN1LW (opsin 1 (cone pigments), long-wave-sensitive (color blindness, protan)): located in, IDA (part of retinal cone cell) PMID:2201661
- RHO (rhodopsin): located in, IEA
